Ankylosis
Homo sapiens, Harmonizome dataset DISEASES Text-mining Gene-Disease Association Evidence Scores 2025

Ankylosis is a arthropathy where there is a stiffness of a joint, the result of injury or disease. The rigidity may be complete or partial and may be due to inflammation of the tendinous or muscular structures outside the joint or of the tissues of the joint itself. (Human Disease Ontology, DOID_227)

Set type: disease
Association: gene-disease associations from automated text-mining of biomedical literature
Measurement: association by text-mining

Genes (308):
ANKH, ENPP1, ALPL, TNF, BMP2, IL17A, BGLAP, RUNX2, ACVR1, NOG, TNFSF11, CRP, DKK1, SOST, ERAP1, TNFRSF11B, IBSP, SP7, SPP1, IL1B, GDF5, IL6, PHOSPHO1, ACAN, BMP7,
ACP5, DMP1, PTH1R, TGFB1, BMP4, AMBN, IL1A, CEMP1, IL23R, IFNG, MSX2, CD4, MGP, MMP3, IL10, BMP6, ABCC6, SOX9, HLA-B, PTH, MMP13, SLC20A1, IL22, FGF2, IHH,
COL2A1, IL4, CTSK, COL1A1, ARSJ, COL10A1, CTNNB1, GAPDH, ERAP2, PTPRC, FMOD, CD8A, ACTB, PXDNL, FOXP3, PXDN, PHEX, IL17F, NT5E, POSTN, ADAMTS5, MEPE, FGF9, AHSG, ALB,
PTGS2, IL17RA, PTHLH, DSPP, ASPN, GDF7, FGF8, ENPP3, TNFRSF1A, COMP, FGF7, RARG, BGN, FGFR2, FGF10, FGF18, RPF1, ANTXR2, SLC20A2, FGF3, STAT3, MRAP, FGF4, CSF2, FGF16,
FGF20, FGF22, FGF6, FGF5, CSF1, FGF17, SPARC, SHOX2, SCX, AOC3, THY1, FGF23, IL2, ITGAM, IL23A, CCL2, IGF1, MKX, NFATC1, HACD1, COA4, CXCL8, LRP5, TYK2, ENG,
TLR4, IL18, DCN, TNFRSF11A, MMP9, FGFR1, FN1, BMP3, MSX1, ADAMTS4, ADAMTS3, COL1A2, IL6R, NFKB1, DKK2, PAX9, KIR3DL2, PRTN3, CHRD, JAK1, PTGER4, DKK4, KIF21B, RUNX3, ZER1,
WNT3A, OSM, CD80, JAK2, SMAD5, CD19, C20orf203, ITGAX, FCGR3A, PPM1A, MMP1, CRTAP, BMP5, FST, CARD9, HAPLN1, HLA-DRB1, LRP6, IL7, TNFRSF10A, CD28, CPNE7, FCGR3B, SFRP1, TAC1,
CD44, ENAM, IL1R1, ZFP36, WNT5A, NKX3-2, CD34, KL, TRAF6, IL1RN, CCN2, TBX21, GDF2, PRG4, FRZB, CD86, NFKBIA, CD68, ZNF658, BMPR1B, FGFR3, TLR2, ELN, TCIRG1, SHOX,
AKT1, IL13, CCL3, TNFAIP3, JUN, DLX3, HIF1A, PECAM1, ODAM, TBKBP1, DLX2, BMP1, FCGR2B, RARB, HLA-C, PADI4, FGF13, JAK3, CXCL12, CXCL1, MMP2, BMPR1A, SLC34A3, WNT10B, CASR,
SLC34A1, SELL, CCR6, B2M, SMAD9, TAGLN, MAPK3, NOD2, ITGB1, ENPP2, CCRL2, FANCL, ZAP70, COL6A1, TUFT1, ANKFN1, CYP27B1, SHH, IL1R2, ALPP, HDAC4, PIK3CA, GALNT3, BARX1, SMAD2,
CALCR, FOS, PRRX1, ZMIZ1, COL11A1, CCK, OSCAR, WNT1, CD69, OMD, GNAS, GPT, EGF, TNFRSF1B, IL15, IL33, SAA1, CA2, IL17RC, FCGR2A, RGL1, OSTM1, AGBL2, PIK3CG, IL5,
AXIN2, INS, SAA2, DNAH8, GLI1, PPARG, CDH11, TIMP1, ACVR1C, GPR25, SMAD4, MTOR, C5AR1, LEP, ALPI, GREM2, CTSS, ANO6, MCAM, PIK3CD, LUM, IL3, CCL5, PIK3CB, IL7R,
PADI2, MMP8, TYROBP, CXCL5, ENTPD1, CCL7, VCAM1, CLCN7
